Ets1 (Ets proto-oncogene 1, transcription factor)
Mus musculus, RegNetwork

Targets (411):
Usp19, Fbxo36, Selenos, Uba6, Pcyt1a, Pkd1, 2810002D19Rik, Nr2f2, Rab11fip1, Mapk3, Saxo2, Krr1, Psme3ip1, Zfp36, Itga3, Ctdnep1, Mfn1, Mmp2, Aptx, Mir6344, Mir6409, Tbpl2, Flii, Mocs3, Ube2j2,
Cdk9, Zbtb11os1, Syvn1, Fasl, Phax, Rasgrp2, Eif5a2, Mrpl51, Itfg1, Mmp13, Eif3g, Ttpal, Actb, Tut7, Fam168b, mmu-miR-3471, mmu-miR-874-5p, Pidd1, Gata2, Pih1d2, Mir2861, Itgav, Gm6297, Gprin1, Mmp9,
Mkrn3, Mir3960, Cacnb1, Vegfa, Tnfrsf10b, Atp13a1, Itgb3, Rab19, Dctn5, Uggt2, mmu-miR-206-3p, Hbegf, Elane, Brd7, mmu-miR-702-3p, Terb1, Ecm1, Lin28a, Tgfbr2, Bag6, Caap1, Tbc1d17, BC022687, BC088983, Ptgs2,
Mlc1, Mrpl40, Tbpl1, Wbp1, Dlx4, Tbp, Nudt12, Mtif2, Tiparp, Trim44, Ccdc134, Wbp1l, Nr2f6, Ets1, Dnajc1, Slc25a38, Rras, Thy1, Cpeb4, Mmut, Dmap1, Pofut2, Arid2, Comt, Edrf1,
Mea1, Blm, Pfn1, Gpank1, Fis1, Igbp1, Acvr2a, Uspl1, Pick1, Ap3s2, Cks1b, Snora7a, Ap1m1, Cdkn2a, Ddx49, Zfp3, Cdc45, mmu-miR-129-5p, Mef2a, Rnf11, Sec24c, Myc, Cep95, Ubr1, Nol3,
Zcchc9, Psmb7, Map2k3os, Wap, Tomm34, Mrc1, Lrrc41, Tcof1, Ankrd24, Ube2e3, Psmd13, Ercc1, Hoxa5, Prdx5, Ppan, Tubgcp4, Tymp, Tstd2, Ube2v1, Gemin8, Pex16, Lsm1, Maf1, Lipt1, Tent2,
Sgpp1, Sdhb, Csf2, Clcn6, Prelid1, Kit, Srf, Cfdp1, Rnf167, Prkab1, Mapre1, Tomm40, Snrpg, Cxadr, Casp1, Tomm20, Krt18, Mad2l1bp, Pnkp, Gm15772, Supt5, Kbtbd4, mmu-miR-3098-5p, Zfp354c, Tfg,
Prf1, Supt6, Vcf1, Mus81, Polq, Tcra, Sntb2, Rab11b, Nr1h2, Trim63, Abi2, Oprd1, Fmr1os, Rdh7, Arhgap1, Rer1, Mtpn, Il12b, Cops9, Traf7, Daxx, Dpp8, Cap1, D17H6S53E, Il3ra,
mmu-miR-330-5p, Abhd13, mmu-miR-330-3p, Fgl2, Ogfod1, Mtmr4, 1700123O20Rik, mmu-miR-702-5p, Odad4, Timp1, Sf3a1, Kdr, Atp2a3, mmu-miR-698-5p, Bcl2l1, Wdr26, 3110056K07Rik, Dnajc2, Fbxw9, Ca5a, C87436, Clk3, Slc25a5, Gm16845, Prtn3,
Pym1, Spp1, Hars1, Ccp110, Lrrc49, Setd5, Gm5801, Twist2, Bcl6b, Ccdc73, Dcun1d3, LOC171588, Gnai3, Xrcc4, Eif5a, Fbxw2, Samd10, Mapk1, Pf4, Dgka, Sp1, Gabarapl2, Ino80b, Glb1l, Psen1,
Tnfrsf8, Pet100, Fra10ac1, Ubald1, Rrm2b, Rraga, Rab26os, Atm, Slc9a8, Sco2, Rap1gap, Zfp105, Fbxo22, Eif2ak2, Plekho2, Gtf2ird2, Faf2, Rbm22, Mir129-2, Insig2, Gtf3c1, Trip12, Flt1, C920021L13Rik, Susd1,
Pld3, Mmp3, Vmp1, Trim41, E130317F20Rik, Hip1r, mmu-miR-875-5p, Ddx1, Krt8, Arl5b, Cd5, Ccl3, Zfp24, Zfp646, Pde12, Tfcp2, Mlec, Wdr37, Tal1, Pthlh, Hdac1, Gen1, Tbx6, Zzef1, Runx1,
Tmem208, Dhx30, Pigw, Myl6b, Csnk1a1, Zfp462, Eri2, Mmp14, Foxp3, Pigm, Tmem127, Mtor, Cdk13, Dnajc7, Hnrnpll, Psmd6, Ebna1bp2, B3gat3, Zfp322a, mmu-miR-3098-3p, Rpl6, C2cd3, Cd79b, mmu-miR-206-5p, Rpl26,
Zfp319, Rpl32, Ebi3, mmu-miR-874-3p, Myl6, Dntt, Asb1, Pak1ip1, Hoxa6, Zfp655, Trappc1, mmu-miR-698-3p, Tufm, Atmin, Gfi1, Eml2, Pdrg1, 2610306M01Rik, Ercc6, Fcgrt, Slc25a20, Ppp1r11, Csgalnact2, Plau, Mrpl3,
Ddx39b, Ppp1r16a, Shc1, Tie1, Azi2, Cog4, Nras, Cdh5, Fli1, Prox2, Runx3, Rgl2, Anpep, Crebbp, Per2, Ggh, Virma, Cip2a, Raph1, Emc4, Gata1, Zfp36l1, Kdm5a, Wfdc3, Celf1,
Rexo5, Ap2s1, Eaf1, Tmem68, 4933427D14Rik, Zfp865, Kat5, Ncdn, Nthl1, mmu-miR-129-2-3p, Vwf, Crb3, Rubcn, Zfp184, Klhl15, Kcnab3, Mtx2, Mlycd, Purb, Col7a1, Elavl1, Prpf19, Cpt1c, Zfp787, Phf23,
Ap5m1, Ubxn10, Tmem69, Kif4, Zfp27, Sh2d1a, Mir330, Aamp, Zfp407, Pafah1b2, B3galt4
